GO term: cytidine deaminase activity
Species: Gallus gallus
Database: Gene Ontology annotations
Description: Catalysis of the reaction: cytidine + H+ + H2O = uridine + NH4 and deoxycytidine + H+ + H2O = deoxyuridine + NH4+.
Identifier: GO:0004126
Synonyms: (deoxy)cytidine deaminase activity
Parent terms: is a hydrolase activity, acting on carbon-nitrogen (but not peptide) bonds, in cyclic amidines; is a deaminase activity
Aspect: molecular function
Evidence codes: IBA biological aspect of ancestor; IDA direct assay; IEA electronic annotation

Genes annotated directly (5):
- O93526: enables, IDA PMID:9792440
- CDA (cytidine deaminase): enables, IEA; IBA
- CDADC1 (cytidine and dCMP deaminase domain containing 1): enables, IEA
- APOBEC2 (apolipoprotein B mRNA editing enzyme catalytic subunit 2): enables, IBA; IEA
- AICDA (activation induced cytidine deaminase): enables, IBA; IEA
